# WAY-345874

Organism: Homo sapiens
Source: Probes & Drugs

Targets (5):
- GOPC (golgi associated PDZ and coiled-coil motif containing): biochemical pActivity 4.22
- RORC (RAR related orphan receptor C): biochemical pActivity 5.05
- CFTR (CF transmembrane conductance regulator): biochemical pActivity 4.22
- GAA (alpha glucosidase): biochemical pActivity 5.0
- KDM4E (lysine demethylase 4E): biochemical pActivity 4.4
